Organism: Mus musculus
Source: Alliance of Genome Resources curated wild-type expression
Aspect: anatomical structure

Genes expressed here (1):
- Cdh2 (cadherin 2): (TS23, RNA in situ) PMID:21267068

Structure: T10 annulus fibrosus
Identifier: EMAPA:19519
Parent terms: is a annulus fibrosus; part of T10 intervertebral disc
